Organism: Homo sapiens
Source: Enrichr library ARCHS4 Kinases Coexp
Set type: genes whose expression correlates most with the named gene across public RNA-seq samples
Resource: http://amp.pharm.mssm.edu/archs4

Genes (299):
PRMT2IP, IRAK3, ACSL1, CLEC7A, FAM157A, HLA-E, FERMT3, SIGLEC10, LGALS9, SIRPB1, GMIP, C11orf21, CHST15, VNN2, SMAP2, AQP9, SHKBP1, CLEC12A, GCA, ABCA7, UNC93B1, TYROBP, MMP25, FCGR2B, IL6R,
DYSF, STAT6, ARHGAP45, ATP2A3, LITAF, NAMPTP1, PLCB2, CYBB, DOCK8, TGFB1, NINJ1, FGL2, STK10, CPPED1, SORL1, MNDA, MYO9B, NCF1, STK40, ARRB2, RNASET2, SIGLEC14, EMILIN2, CSK, CYTH1,
FLI1, SECTM1, EFHD2, NFKB1, NIBAN1, FCGR1BP, GLT1D1, PTAFR, NOD2, RIN3, FCER1G, PARVG, FMNL1, SASH3, IRF2, SYK, FPR1, MYD88, CEACAM3, NFAM1, RASGRP4, FGR, TAP2, WIPF1, TLR2,
IL10RA, EVI2B, IGSF6, CCR1, TNFAIP2, NFKB2, CSF2RB, SLC43A2, ADGRE1, C19orf38, TNFRSF14, PLEKHO2, NCKAP1L, PTK2B, MPEG1, SH3BP1, MX2, TLR6, AC018755.18, INPP5D, RASSF2, PPP1R18, ADCY7, ARHGAP4, SIGLEC9,
KCNE3, PIK3CD, RNF19B, FCN1, PTPRE, PLXNC1, JAML, ALOX5, TXNIP, SLC12A9, LRCH4, BTK, LILRA1, HK3, DDX60L, SLC15A3, TBXAS1, MYO1G, CEBPB, ITGAX, LRRC25, PRKCD, SBNO2, ARAP1, LILRB1,
TLR1, RHOG, SH3BP2, LILRA5, ARHGAP9, TAGAP, CXCR1, BCL3, TNFRSF1B, SNX20, R3HDM4, HCLS1, VASP, EHBP1L1, STAT5B, PIK3AP1, COTL1, TLR4, ABTB1, CHST11, NLRC4, MOB3A, BCL6, CASP1, APBB1IP,
LILRA6, LILRB2, CD37, SIGLEC5, BST1, THEMIS2, ARHGAP25, XPO6, CYTH4, ADGRG3, GBP2, LCP1, ADGRE5, VSIR, C3AR1, IRF1, CORO1A, FFAR2, OR52K3P, RELT, CXCR2, SMCHD1, GIMAP8, HLA-A, LST1,
RIPOR2, IL17RA, FRAT2, NCF1B, GRK2, SSH2, CR1, FCGR3B, ITGB2, TNIP1, MYO1F, PLBD1, OSCAR, RASSF3, SELL, RASSF5, TMEM71, TAP1, FYB1, SIPA1, PLEK, CD300LB, GPSM3, PTPN6, NCF4,
CFP, LILRA2, ZDHHC18, DENND3, PTPRC, PPM1M, ITGAM, TREML4, RPS6KA1, VAV1, FGD3, TMEM154, P2RY13, TRANK1, SLC6A6, WAS, STXBP2, LAPTM5, STX11, FCGR2C, CLEC4D, HLA-C, CCDC88B, CYBA, TLR8,
PSTPIP1, CLEC4E, ARHGAP30, AOAH, N4BP1, ADGRE2, C5AR1, CD53, PTPRJ, HLA-B, RGS19, PIK3R5, KDM6B, AP5B1, CCR3, ADAM8, SLC11A1, LILRB3, FPR2, AKNA, HRH2, PROK2, ATG16L2, GRB2, ARHGAP27,
NAMPT, DPEP2, DOK3, SAMD9L, ADGRE3, NPL, NCF1C, GNAI2, KLF13, NBEAL2, TYMP, TNFRSF10C, MEFV, MAP3K3, TFEB, SPI1, SEMA4D, HCK, MXD1, DOCK2, FCGR3A, HCAR2, LSP1, LCP2, LRRK2,
CASP4, TYK2, TRIM25, SIRPB2, SLC12A6, MCL1, ICAM3, FGD2, SIRPA, PILRA, CYBC1, FRAT1, CDC42SE1, APOBEC3A, NADK, PREX1, SEMA4A, GRK6, TCIRG1, RNF149, BTN3A1, CTSS, KIAA0040, TREM1

Set: LYN human kinase ARCHS4 coexpression
